Disease: familial isolated hypoparathyroidism 2
Species: Homo sapiens
Database: Rat Genome Database disease ontology annotations
Description: A familial isolated hypoparathyroidism that has material basis in homozygous mutation in the glial cells missing transcription factor-2 GCM2 gene on chromosome 6p24. Some patients have been reported with heterozygous mutations in the GCM2 gene.
Identifier: DOID:0061151
Synonyms: FIH2
Parent terms: is a autosomal dominant disease; is a autosomal recessive disease; is a familial isolated hypoparathyroidism
Evidence codes: IAGP association of genotype and phenotype

Genes annotated directly (1):
- GCM2 (GCM transcription factor 2): IAGP from ClinVar; IAGP from OMIM; IAGP from ClinVar PMID:12682016; 4 more
